Organism: Homo sapiens
Source: Probes & Drugs

Targets (5):
- GAA (alpha glucosidase): biochemical pActivity 6.8
- LCT (lactase): biochemical pActivity 5.36
- MGAM (maltase-glucoamylase): biochemical pActivity 6.92
- PDGFB (platelet derived growth factor subunit B): biochemical pActivity 7.4
- TREH (trehalase): biochemical pActivity 4.55

Compound: MOR 14
